# BT483

Organism: Homo sapiens
Source: Harmonizome dataset CCLE Cell Line Gene Mutation Profiles
Set type: cell line
Association: gene-cell line associations by mutation of gene in cell line
Measurement: gene mutation by hybrid capture sequencing

Genes (87):
AAK1, ABL2, ADAMTS19, ADGRG4, AKAP12, AKAP6, AKAP9, AKT3, ALPK2, APC, ASPSCR1, BCR, BIRC6, CARD11, CD40, CDC42BPA, CDK20, CEBPA, CEP43, CHD1, CHD9, CLTCL1, COQ8A, CYCS, CYP27B1,
DIABLO, DST, ELAVL1, ERCC3, FANCF, FANCL, FBN1, FGF2, FLI1, FLT1, FN1, GLYATL2, GPC3, GRK1, GUCY2C, HIP1, HNF1A, ILK, ITPR2, KLK7, LRP1B, MAML3, MAP3K1, MAPKBP1, MINK1,
MKNK1, MYLK, MYO3B, NACA, NCAM1, NEK3, NF1, NFIA, NPR1, NR1H2, PAK1, PAX3, PDK2, PIK3CA, PKHD1, PLK3, PRKDC, PRKG1, RECQL4, RPS6KA5, SBDS, SETDB1, SS18, SSU72, SSX1,
STAG3, STK16, STK31, TAB2, TMPRSS2, TP53, TP53BP1, TRPS1, TRRAP, TTN, VEGFC, WBP4
